# distal early tubule

Organism: Danio rerio
Source: ZFIN single-gene phenotypes, by affected structure or process
Aspect: zebrafish anatomy

Portion of the renal tubule which is just posterior to the proximal straight tubule.

Genes whose perturbation gives this phenotype (1):
- gla (galactosidase, alpha): (mitochondrial crista decreased area) gla<huh1/huh1> (AB/TU) ZDB-PUB-230906-74; (mitochondrion area density) gla<huh1/huh1> (AB/TU) ZDB-PUB-230906-74

Identifier: ZFA:0005293
Synonyms: distal early tubules
Parent terms: is a renal duct; part of renal tubule
